Organism: Homo sapiens
Source: ChEA3 tissue library, skin
Content: genes co-expressed with the factor in samples of this tissue

Co-expressed genes (300):
DUSP9, LBX1, RPS2, CDX2, E2F6P4, PRDM13, ZCCHC12, HMX1, HOXD13, RHOXF1P3, AMOT, BARHL2, MNX1, NKX2-5, HEY1, ZNF768, CRYGD, POU4F1, RADX, SMIM45, EMD, HAND1, GBX1, GPR50, MRPL37,
SHISA8, SPDYC, RPL39, RAC3, CSNK1E, NUP62CL, CDC25A, SPINK2, C1orf35, RP11-28P17.3, FAM8A3P, RPS4X, IRS4, RP11-313E4.1, CDT1, HMGA1P6, DDN, SNRPB, RP6-24A23.6, COX5BP1, DHFR, RP11-214N15.5, KRT8P5, CDV3P1, RPS15AP9,
RP11-166J22.1, RPRM, RP11-305L7.5, PGAM1P2, CTB-85P21.1, RP11-423H2.1, RP11-229A12.2, CYCSP48, BEX2, RP11-126D17.1, RP11-538P18.1, RPL34P33, GATA4, RP11-543B16.2, CTC-260E6.2, CNN2P10, RPSAP28, TBPL2, RPS23P7, GAPDHP44, PGK1P2, POTEKP, RP11-543E8.2, POTEJ, AAMP,
RPL36AP6, RPL7P5, RP11-204K16.1, RP11-388B24.4, PDXP, HOXB9, RP11-147K6.2, RP11-272G22.2, YDJC, RPSAP11, AC006445.6, AC099535.4, PPP1R14BP2, SAR1AP1, RPL4P4, RP11-759L5.2, THOC3, RP11-1029M24.1, PDX1, MYBL2, PRKAR1AP1, RLN2, CTD-2313D3.1, GJA6P, AC114755.4,
GAPDHP29, RP4-803A2.1, RP11-44N17.1, PCSK1N, RP11-571E6.1, RP11-467N20.7, CTB-52I2.4, DCTPP1, MRPL12, PKMP4, RRM2P3, AGBL5, FTH1P5, RP11-343B5.1, EEF1A1P7, ACTR3P3, GPC5, MIF, ALKAL1, TMUB1, RPL17P51, MAZ, GAPDHP63, RP11-536C10.11, PPP1R8,
RP11-345F18.1, PTP4A1P2, RPS7P6, RP11-307I14.2, AK2, EEF1A1P24, TUBB4BP7, AC092573.2, GNAI2P1, NKX3-2, TUBB8P6, ZNF703, BRWD1P1, PKMP2, DPP3P2, AC068137.13, FCF1P6, CBY2, SLAIN1, MRPS26, RP11-30K9.7, NUS1P4, DPP3P1, B3GNT2P1, RPS8P6,
EEF1A1P17, AHCYP5, EXO1, RP11-104D3.2, EEF1G, EEF1A1P15, TNFRSF6B, ASS1P6, SIGMAR1, GLO1, MIEF1, BTF3P9, LHX6, CSPG5, C19orf81, HDHD5, AHCY, RPL29, PARP1, PYCR2, EIF4A1P6, TCEA1P3, TAS2R2, C1QBP, RPSA,
HBQ1, CDKN2A, RANP8, CCT4P1, RPS4XP21, HDAC1, RP11-296A18.5, SHC1P1, AC004854.5, SERPINH1P1, RP11-8J9.5, RP11-560G2.2, KHK, RP11-553L6.3, HMGN1, RHOXF1P1, PAGR1, UBE2M, MYL6P2, CRHR1, PYGL, ARF1, APH1A, EEF1B2P2, EEF1A1P10,
KLHL4, PAICSP2, CHLSN, CHCHD2, B3GAT3P1, RPL8, RPS10, NT5C3B, RP11-451J24.1, GRK6, PHB1P10, RFC2, VDAC1P3, UTS2R, NPM3, THAP12P6, RPA2, HPCAL4, VDAC2P2, PKLR, ADCK2, HPRT1P2, RP11-286H14.4, RP11-516A11.1, H3P38,
FOXRED2, SRSF9, TIMM17B, CDC7, TSEN34, LSM4, CTC-448F2.3, MRPS34, ADISSP, RPS19BP1, PUSL1, CRYGC, SMKR1, CDCA5, RP4-580O19.2, NAA10, DNPH1, C8orf33, RNF138, COX5A, ASB12, PRELID1, CLPSL2, ARF5, SENP3,
ATP6V0E2, PRPS1, AC009413.2, SLC37A4, ASF1B, SUV39H1, CDK16, RFC5, CDK4, MRPS2, CCNO, SDF2L1, NXT1, RPS2P5, PDIA2, FUZ, FAU, PPP4C, TOMM20, CALCB, VTA1P2, TUFM, LA16C-60G3.7, RBBP7, ALDOAP1,
IGLVIVOR22-1, PPIH, RPL7A, AGTR2, HMGA1P8, RPS15AP25, RP11-369G6.2, MRPL4, SUMO1P1, FBL, LRFN1, EIF1P4, UBE2WP1, AK4P6, CDC42P6, ZMYND19, MTFP1, ALYREF, RPS4XP17, AHCYP7, GALNT13, RCC1, HDAC3, JMJD4, DNM1P33

Transcription factor: ESX1 (ESX homeobox 1)
